Organism: Danio rerio
Source: Alliance of Genome Resources curated wild-type expression
Aspect: zebrafish anatomy

Genes expressed here (7):
- wnt8b (wingless-type MMTV integration site family, member 8b): (Gastrula:Germ-ring, RNA in situ); (Gastrula:Shield, RNA in situ); 4 more
- pax2a (paired box 2a): (Gastrula:75%-epiboly, RNA in situ) PMID:17719025; (Gastrula:75%-epiboly, RNA in situ) PMID:16364286; 1 more
- fgf8a (fibroblast growth factor 8a): (Gastrula:75%-epiboly, RNA in situ) PMID:19341460
- her5 (hairy-related 5): (Gastrula:50%-epiboly, RNA in situ); (Gastrula:75%-epiboly, RNA in situ); 4 more
- otx1 (orthodenticle homeobox 1): (Gastrula:75%-epiboly, RNA in situ) PMID:7893604
- otx2b (orthodenticle homeobox 2b): (Gastrula:75%-epiboly, RNA in situ) PMID:7893604
- mdkb (midkine b): (Gastrula:75%-epiboly, RNA in situ) PMID:11133157

Structure: presumptive midbrain hindbrain boundary
Embryonic structure that gives rise to the midbrain hindbrain boundary.
Identifier: ZFA:0001187
Synonyms: presumptive midbrain-hindbrain boundary
Parent terms: is a embryonic structure; part of presumptive brain
